# NR4A1 (nuclear receptor subfamily 4 group A member 1)

Organism: Homo sapiens
Source: ChEA3 tissue library, colon
Content: genes co-expressed with the factor in samples of this tissue

Co-expressed genes (300):
EGR1, FOS, DUSP1, JUN, IER2, ATF3, PPP1R15A, JUNB, CH507-42P11.8, FOSB, JUND, CSRNP1, RHOB, PER1, ZFP36, DUSP2, DNAJB1, KLF6, PLK3, OTUD1, C11orf96, SLC25A25, KLF4, NFKBIZ, CD69,
IER5, HSPA1A, NFKBIA, SOCS3, BTG2, PLEKHG2, SIK1, ZC3H12A, ZFP36L2, GARIN4, DUSP8, CITED2, MYLIP, TSC22D3, GADD45B, KLF2, H1-10, RGS1, MIDN, TCIM, NPIPB3, HSPA1B, DLL1, RPL31P47, TNFAIP3,
TSPYL2, UBC, SRSF7, TULP2, BAG3, MCL1, DDIT3, RP11-779O18.2, APOLD1, YPEL5, DNAJA4, EGR3, TAMALIN, CXCL2, RP11-349G13.2, MAN2C1, ZNF703, CBX4, PPP1R15B, CLK1, BRD2, NXF1, DPPA5P4, LTBP4, HSPA6,
RP11-231C14.4, NCOA7, PER2, HBEGF, PIM3, RGCC, FBXL14, SFRP2, HERPUD1, DEPP1, GOLGA8A, ID4, SRSF5, MAPK8IP3, ZFP36L1, ZFAND5, CLDN5, GAS6, CCN1, ADAMTS1, HSPH1, NPIPB5, SNRNP70, NPIPA1, AKAP17A,
BTG1, RASD1, HEXIM1, THBD, ELF3, ADRA2B, HSF4, RHOT2, PTGDS, PNRC1, MRNIP, TUBGCP6, MYADM, LMNA, AC234582.2, TMEM259, D2HGDH, CFD, TAF1C, CEBPD, REXO1, RRAD, NFIL3, MAP1LC3B, DDX39A,
PIM1, ADM, SOD3, FBLN1, H3-3B, CRACR2B, MAMDC4, TLE2, KLF11, PHF1, NR4A2, KLF9, SIN3B, PNKP, KDM2A, IFRD1, ZMIZ2, ENGASE, CROCC, KRT24, ASTL, PKD1P6, NOP53, AEBP1, ACAP3,
AQP1, SPRY1, KIFC2, QTRT1, ARRDC3, SGSM2, COL14A1, CCNL2, NRARP, CLASRP, MKNK2, MIB2, TSC2, FBRS, MAFB, JMJD7-PLA2G4B, MTMR9LP, FAM193B, RUSF1, HSPA1L, TSPOAP1, EGR2, ERN1, JDP2, TMEM100,
CDK11A, SRF, MGP, TTLL3, H6PD, EML3, ABR, TNS2, COL9A2, RALGDS, MAN2A2, SERTAD1, CCDC88B, MAFK, MNT, ARHGEF10L, GADD45A, PILRB, FCSK, BHLHE40, CXCL12, SAFB2, EGFL8, ZNF394, PAN2,
KDM6B, GOLGA8B, HIP1R, SOCS1, RP11-475C16.1, IQCN, TLE1, MAP3K6, TRAF4, CXCR4, PLVAP, PMAIP1, POFUT2, ATF4, NISCH, YJU2B, IRS2, STK11, PI16, ADAMTSL4, PCED1A, PRIMA1, FOSL2, ZNF598, EIF4A3,
WDR90, SLC38A10, RPS2P5, PNP, SPATA2, C2CD4B, GABBR1, KMT2B, SNAI1, CFAP410, ZFAND2A, LDLR, LRP5L, PLA2G6, BICRA, ETS2, IER3, COQ8A, SLIT3, NOTCH1, PTGER4, AC138969.4, RXRB, CCL3, IRF3,
CICP14, NFKB2, HDAC10, CYYR1, CCN5, MPZ, HTRA3, GIGYF1, RBM6, WNK2, MAP3K8, RELT, LZTR1, SELENOO, ARMC5, TOB2, TRPM4, ARID5A, CCDC9, FBH1, GGA1, PLEKHM1P1, COL18A1, NPIPB11, DDIT4,
ITPKC, INTS11, RSPO3, CSAD, ANAPC2, FLYWCH1, GGT7, NR1H2, KAT2A, COL6A2, MLLT6, SRSF4, NOD1, ASXL1, PHLDB1, IRF2BP2, ABL1, FBLN2, TPCN1, TNXB, VEGFD, MT-ND1, FBRSL1, REPIN1, SPPL2B
